Organism: Aspergillus nidulans FGSC A4
Source: Gene Ontology annotations
Aspect: biological process
Evidence codes: IBA biological aspect of ancestor; IEA electronic annotation

Genes annotated directly (2):
- ANIA_00813 (Kelch motif domain protein): involved in, IBA
- ANIA_10891 (sugar porter family MFS transporter): involved in, IEA

Further genes annotated to more specific terms (2):
- capA (adenylate cyclase-binding protein)
- pkaA

GO term: glucose mediated signaling pathway
The process in which a change in the level of mono- and disaccharide glucose trigger the expression of genes controlling metabolic and developmental processes.
Identifier: GO:0010255
Synonyms: glucose mediated signalling
Parent terms: is a hexose mediated signaling; part of cellular response to glucose stimulus
Child terms with annotated genes: adenylate cyclase-activating glucose-activated G protein-coupled receptor signaling pathway (2)
